# E2f1 (E2F transcription factor 1) (part 4 of 4)

Organism: Mus musculus
Source: UniBind robust binding sites
Method: ChIP-seq peaks with a well-placed motif match, within 1000 bases of a transcription start site; from most of the collection's experiments

Genes with a site, most supported first, continued:
Uxt, A230072C01Rik, Dock11, Lonrf3, Ube2a, Nkrf, Upf3b, Nkap, Elf4, Rbmx2, Rap2c, Mbnl3, Phf6, Hprt1, Pabir2, Mmgt1, Slc9a6, Fhl1, Rbmx, Fgf13, Hapstr2, Aff2, Gm14705, Mtmr1, Vma21,
Prrg3, F8a, Zfp275, Pnck, Slc6a8, Bcap31, Abcd1, Pdzd4, Naa10, Irak1, Mir718, Mir5132, Mecp2, Emd, Rpl10, Gdi1, ENSMUSG00000082244, Tbl1x, Tab3, Pdk3, Zfx, Klhl15, Fam90a1b, Apoo, Zxdb,
Nalf2, Taf1, Ercc6l, Rps4x, Ftx, Zdhhc15, Pbdc1, Fgf16, Atrx, Hmgn5, Rps6ka6, Pcdh19, Cenpi, Timm8a1, Gla, Hnrnph2, BC065397, Fam199x, Tbc1d8b, ENSMUSG00000086441, Prps1, Mid2, Acsl4, Ammecr1, Alg13,
Apex2, Fgd1, Gm15138, Fam120c, A230072E10Rik, Huwe1, Ribc1, Smc1a, Iqsec2, Usp51, Prdx4, Ptchd1, Gm15156, Sms, Mbtps2, Rps6ka3, Map7d2, Bclaf3, Sh3kbp1, Pdha1, Rbbp7, Zrsr2, Fancb, Mospd2, Hccs,
Gm15246, Atp6v1h, Cops5, Prex2, Lactb2, Eya1, Tmem70, Col19a1, Lman2l, Sema4c, ENSMUSG00000087589, Cox5b, Actr1b, AI597479, Poglut2, Bivm, Stat1, Osgepl1, Gtf3c3, Plcl1, Kctd18, Aox1, Stradb, Trak2, Wdr12,
Platr12, Mettl21a, Gm28982, Gm16076, Spag16, Atic, ENSMUSG00000093956, Tmem169, Pecr, Xrcc5, Tns1, Aamp, Pnkd, Zfp142, Bcs1l, ENSMUSG00000093155, Glb1l, Stk16, ENSMUSG00000099204, Tuba4a, Stk11ip, Farsb, Ap1s3, Wdfy1, ENSMUSG00000104497,
Slc16a14, Ecel1, Dnajb3, Ackr3, Scly, Twist2, Stk25, Gm28536, Gin1, Ppip5k2, Relch, Pign, Gli2, Inhbb, Tmem37, Steap3, En1, Insig2, Gm37174, Actr3, Slc35f5, Rab3gap1, Zranb3, R3hdm1, Gm38026,
Ubxn4, Cxcr4, Yod1, Rassf5, Srgap2, Fam72a, Slc41a1, Slc60a1, Tmem183a, Cyb5r1, Rabif, Ppp1r12b, Elf3, Rnpep, Timm17a, Nav1, Ddx59, 9230116N13Rik, 2310009B15Rik, Hmcn1, Niban1, Colgalt2, Lamc2, Xpr1, Qsox1,
Cep350, ENSMUSG00000102833, Mrps14, Prdx6, Gorab, Mettl18, Firrm, Nme7, Blzf1, Atf6, ENSMUSG00000053925, Dusp12, Gm26620, Mpz, Sdhc, Ndufs2, Pfdn2, Nit1, Usf1, Vangl2, Tagln2, Hnrnpu, Drc8, Itpkb, ENSMUSG00000055676,
Disp1, Aida, Brox, Hlx, Mtarc1, C130074G19Rik, Rab3gap2, Lyplal1, Tgfb2, Gm29491, Rrp15, ENSMUSG00000097784, D1Pas1, Gm37912, Gm55759, Kctd3, Kcnk2, ENSMUSG00000104507, Prox1, Prox1os, Batf3, Pacc1, Traf5, Gm26879, Hhat,
A330023F24Rik, Gm16897, Plekhg1, Akap12, Ifngr1, Raet1e, H60b, Rps12, Gm23130, Med23, L3mbtl3, Cenpw, Hint3, Nt5dc1, Frk, ENSMUSG00000046463, Marcks, Tube1, Fam229b, Zbtb24, Armc2, 1700016J18Rik, Fam184a, Gja1, Gm53043,
Chst3, Eif4ebp2, Neurog3, ENSMUSG00000088674, Egr2, Zwint, Rab36, Gstt2, Pfkl, Icosl, Gatd3a, Pwp2, Rrp1, Cstb, Hacl2, Slc1a6, Fstl3, Plppr3, Arid3a, Atp5f1d, Gamt, ENSMUSG00000084658, Ap3d1, Diras1, Gm16099,
Slc39a3, Gipc3, Mir1191b, Tle2, Gm15917, BC024063, AU041133, Gm4924, Gm38560, Abtb3, Nup37, Parpbp, Arl1, Gm4925, Usp44, Metap2, Nr2c1, Ndufa12, Cradd, Cep290, Tmtc3, Gm36283, Csrp2, Gm28592, 4933440J02Rik,
Atxn7l3b, ENSMUSG00000097185, Trhde, ENSMUSG00000084865, Thap2, Zfc3h1, Cct2, Cpm, Tbc1d30, Agap2, Os9, Dctn2, Mbd6, ENSMUSG00000092593, Lrp1, Nab2, Nabp2, Rnf41, Rpl41, Pym1, Dnajc14, Bloc1s1, Smtn, Rnf215, Sf3a1,
Ccdc157, Nf2, Nipsnap1, Ap1b1, Aebp1, Pold2, Nudcd3, A730071L15Rik, Ddc, Vstm2a, Pno1, Dnaaf10, Spred2, Gm12037, Otx1, Tmem17, ENSMUSG00000085167, Pnpt1, Cfap36, Mtif2, Eml6, Acyp2, Gpr75, Stc2, Snrnp25,
Fbxw11, Spdl1, Rars1, Nudcd2, Hmmr, Ublcp1, Sox30, Adam19, Sgcd, Rack1, Gm25296, Irgm1, Gfpt2, Mrnip, Adamts2, ENSMUSG00000085564, Zfp354c, Grm6, Trappc2b, Sar1b, Cdkl3, Skp1, 9530068E07Rik, Aff4, Uqcrq,
ENSMUSG00000054450, Sowaha, Septin8, Slc22a21, Pdlim4, Gm2a, Slc36a1, Glra1, Zfp692, Gm12258, Zfp39, ENSMUSG00000086063, H3f4, Snap47, Jmjd4, Pld6, Rasd1, Tom1l2, Drc3, Drg2, Dhrs7b, Aldh3a2, Gm45605, B9d1, ENSMUSG00000060808,
Sack1g, Adora2b, Hs3st3a1, Map2k4, Tmem220, Slc25a35, Rangrf, Ctc1, Borcs6, ENSMUSG00000072809, Per1, 9130213A22Rik, Cd68, Chrnb1, Gm12319, Spag7, Camta2, Txndc17, 4933427D14Rik, Gm57849, Fbxo39, P2rx5, Mettl16, Hic1, Mir132,
Mir212, 1700016P03Rik, Rtn4rl1, Rilp, ENSMUSG00000087059, Nxn, Blmh, Fam222b, Nek8, Rpl23a, ENSMUSG00000065676, Rab34, Pigs, Sarm1, Ift20, Tnfaip1, Tmem97, Lyrm9, ENSMUSG00000084969, Adap2, Psmd11, Cct6b, Zfp830, Rad51d, Pex12,
Ap2b1, Mir21a, Cltc, Dhx40, Ypel2, Ska2, Prr11, ENSMUSG00000099291, ENSMUSG00000104856, ENSMUSG00000098641, ENSMUSG00000104896, ENSMUSG00000098925, ENSMUSG00000105115, Mtmr4, Mks1, Scpep1, Acsf2, Lrrc59, Pdk2, Dlx3, Ngfr, ENSMUSG00000085578, 4833417C18Rik, Atp5mc1, ENSMUSG00000078706,
Hoxb6, Pnpo, Mrpl45, Arhgap23, Cwc25, Med1, Stard3, 1700003D09Rik, Mien1, Grb7, Ormdl3, Psmd3, ENSMUSG00000085955, Msl1, Rapgefl1, Krt10, Klhl10, Nt5c3b, Klhl11, Acly, Nkiras2, Kcnh4, Stat3, Atp6v0a1, Psmc3ip,
Wnk4, Coa3, Cntd1, Aarsd1, Rundc1, Gm27029, Ptges3l, Rpl27, Rdm1, ENSMUSG00000065767, ENSMUSG00000065251, Arl4d, Dhx8, Hrob, Grn, Ccdc43, Plcd3, Acbd4, Map3k14, ENSMUSG00000078635, Plekhm1, Gosr2, C130046K22Rik, Itgb3, Taco1,
ENSMUSG00000085255, Strada, Snord104, Gm22711, ENSMUSG00000105884, Pitpnc1, Psmd12, Rgs9, Wipi1, Sstr2, Rpl38, Slc25a19, Llgl2, Trim65, Mrpl38, Rhbdf2, Snhg20, ENSMUSG00000088529, Mir6516, Sec14l1, Tmc6, Usp36, Engase, Cbx8, Mir1932,
Slc38a10, ENSMUSG00000085636, Mir6935, Nploc4, Oxld1, Ccdc137, Hgs, Arl16, Npb, Pcyt2, Tex19.1, Narf, Metrnl, Rab10os, Kif3c, Ncoa1, Pfn4, Fam228b, Sf3b6, Ldah, Gdf7, Laptm4a, Matn3, Wdr35, Rdh14,
Rad51ap2, Mycn, Ddx1, Ntsr2, Slc66a3, Nol10, ENSMUSG00000114024, Gm49370, Gm40847, Gm4425, Gm49251, Cys1, Adi1, Tmem18, Sh3yl1, Acp1, Slc26a4, Dus4l, Cog5, Crppa, ENSMUSG00000091007, Immp2l, Nrcam, Stxbp6, Gm43517,
Scfd1, ENSMUSG00000064489, ENSMUSG00000064663, Cfl2, ENSMUSG00000113209, Ttc6, Dnaaf2, Trim9, ENSMUSG00000112945, Timm9, 2700049A03Rik, Dact1, Daam1, Gpr135, Lrrc9, Pcnx4, Prkch, ENSMUSG00000087700, Fntb, Churc1, Rdh11, Rad51b, ENSMUSG00000112545, Gm30025, Cox16,
Dpf3, Acot1, Ptgr2, Zfp410, Gm47484, Eif2b2, Mlh3, Fos, Esrrb, Angel1, Gstz1, Pomt2, Ahsa1, Vipas39, ENSMUSG00000106561, Gm6190, Tshr, Cep128, Sel1l, Ccdc88c, Tc2n, Trip11, ENSMUSG00000093579, Slc24a4, Gm16339,
Lgmn, Chga, Glrx5, ENSMUSG00000113722, Ccnk, Setd3, Hhipl1, Wars1, Wdr25, Gm266, Trmt61a, Aspg, Kif26a, Inf2, Zbtb42, ENSMUSG00000103898, Clba1, Jag2, Dync2i1, Asb13, Pitrm1, Pfkp, ENSMUSG00000088609, Chrm3, Heatr1,
AW209491, Mplkip, Sugct, Amph, Pgbd1, ENSMUSG00000085788, Nkapl, H3c10, H2ac14-ps, ENSMUSG00000105238, H2bc14, H1f5, H2ac10, ENSMUSG00000105109, H2bc9, H2bc8, H2ac8, ENSMUSG00000104771, H2bc7, H2ac7, ENSMUSG00000105924, H3c4, Aldh5a1, ENSMUSG00000086448, Cdkal1,
Tubb2b, Eci2, Riok1, Cage1, Dsp, ENSMUSG00000103789, ENSMUSG00000114525, Bloc1s5, Gm47400, Eef1e1, Slc35b3, ENSMUSG00000096932, Gm47061, Tfap2a, Gcnt2, Pak1ip1, A730081D07Rik, Mak, Nedd9, Gm26877, Edn1, Sirt5, Cd83, Gmpr, Rnf144b,
Iars1, Fbxw17, Simc1, Higd2a, Nop16, Tspan17, Lman2, Pdlim7, Ddx41, ENSMUSG00000114633, Cxcl14, Spock1, ENSMUSG00000096212, ENSMUSG00000113626, Gm3604, ENSMUSG00000095876, Zfp1008, ENSMUSG00000095020, Platr25, ENSMUSG00000096098, Gm5141, ENSMUSG00000113637, 1810034E14Rik, Cdk20, ENSMUSG00000113696,
Gm28557, Ndufs6, Mrpl36, Tert, Slc12a7, Gm47469, Rfesd, Arsk, Skic3, Nr2f1os, Cetn3, ENSMUSG00000097793, Ccnh, ENSMUSG00000089940, Acot12, 4833422C13Rik, Zcchc9, Dmgdh, Bhmt2, Zbed3, Btf3, Gm9828, Ptcd2, Mrps27, Mccc2,
Bdp1, Ocln, Ccdc125, Cdk7, Trappc13, Trim23, Shld3, Adamts6, Rgs7bp, Depdc1b, ENSMUSG00000090358, Setd9-ps, Ddx4, Slc38a9, Mtrex, Dhx29, Mcidas, Mir449c, Cdc20b, Emb, Gm17509, Fgf10, Nnt, ENSMUSG00000116207, Hmgcs1,
ENSMUSG00000114940, Gm3667, Gm10406, Rpp14, Psmd6, Il3ra, Gm48860, Thrb, Saysd1, Mrps16, Anxa7, Chchd1, ENSMUSG00000097577, Comtd1, A430057M04Rik, Gm26660, Gm32307, Slmap, Actr8, Rft1, Capn7, Sh3bp5, Eaf1, Mettl6, Hacl1,
Btd, Gm49387, Gm49309, Dph3, Oxnad1, Ogdhl, Vstm4, ENSMUSG00000089901, Psmc6, Gm15222, Samd4, ENSMUSG00000115100, Atg14, ENSMUSG00000115571, Gm37194, Parp2, Rpph1, Gm49342, Pnp, Mettl17, Dad1, Abhd4, Slc7a7, Ajuba, Slc22a17,
Efs, Dhrs4, Pck2, Sdr39u1, Atp12a, Rnf17, Cpap, Pspc1, Gja3, Cryl1, Eef1akmt1, 1700039M10Rik, Spata13, Gm37820, Dleu7, Ctsb, Gata4, Elp3, ENSMUSG00000114621, Nkx3-1, Tnfrsf10b, Pdlim2, Slc39a14, Lgi3, Reep4,
Nudt18, Gfra2, Gtf2f2, Enox1, ENSMUSG00000089365, Tnfsf11, Sugt1, Gm9748, Pcdh9, Dach1, Klf12, Gm41231, Tbc1d4, Slain1, ENSMUSG00000093192, Slitrk5, Dzip1, Uggt2, Gm16835, ENSMUSG00000097903, Ubac2, ENSMUSG00000102112, Ghr, Osmr, Gdnf,
Tars1, Fbxl7, Matn2, Rpl30, ENSMUSG00000115685, Rida, Pop1, Rgs22, Gm34150, ENSMUSG00000115127, Rrm2b, ENSMUSG00000115249, Mir1907, Eif3h, Mal2, Deptor, Gm9920, Zhx2, St3gal1, ENSMUSG00000099034, Rhpn1, Zc3h3, Naprt, ENSMUSG00000116120, Gpaa1,
Mroh1, Scx, Zfp251, Zfp7, Gm49527, Cacng2, ENSMUSG00000092375, Ift27, Gm49694, Pvalb, Elfn2, Galr3, Pick1, Gm49486, Pla2g6, Dmc1, Tomm22, Mief1, Rps19bp1, Sack1f, Mrtfa, 4930483J18Rik, Tef, Aco2, Phf5a,
Smdt1, Naga, Serhl, Rrp7a, A4galt, Arfgap3, ENSMUSG00000075511, ENSMUSG00000049414, Parvb, Gtse1, Trmu, Gm49548, Tbc1d22a, Tubgcp6, Hdac10, Dennd6b, Sco2, Mapk8ip2, Syt10, Pdzrn4, Ano6, ENSMUSG00000097643, Ccnt1, ENSMUSG00000091050, Arf3,
Wnt10b, Lmbr1l, Tuba1a, Gm49450, Tuba1c, Prph, Troap, Gm34284, Nckap5l, Bcdin3d, Cox14, Csrnp2, Tfcp2, Tmdd1, Rarg, Pfdn5, Aaas, Gm36246, Prr13, Hoxc11, Hoxc5, Mir615, Pde1b, Ppp1r1a, Pam16,
Ubald1, Mettl22, Abat, Emp2, Socs1, Rsl1d1, 2610020C07Rik, Parn, Bfar, Pphln1-ps1, A930007A09Rik, Nde1, Marf1, Cep20, Mzt2, Spidr, Pkp2, Top3b, Ccdc116, Ydjc, Lztr1, Smpd4, Med15, ENSMUSG00000116777, AA914427,
Prodh, Tango2, ENSMUSG00000087556, Cdc45, Ufd1, Abcc5, Fam131a, 2510009E07Rik, Map3k13, 1300002E11Rik, Ahsg, Fetub, Snord2, Bcl6, Gm37419, A230028O05Rik, Hes1, Tmem44, Pigx, Cep19, Pcyt1a, Osbpl11, Sec22a, Sema5b, Slc49a4,
Wdr5b, Eaf2, Golgb1, Gm49599, Polq, Fstl1, Cox17, ENSMUSG00000095464, Timmdc1, Gramd1c, Boc, Mir3081, Atg3, Slc35a5, Phldb2, Gm15638, Plcxd2, Cd47, ENSMUSG00000022639, Cep97, ENSMUSG00000097896, Cmss1, Nsun3, Chmp2b, Vgll3,
Rbm11, Hspa13, Cxadr, Jam2, Rwdd2b, Cfap298, ENSMUSG00000116607, Clic6, Get1, Lca5l, Ripk4, A630089N07Rik, Tmem242, Synj2, Tmem181a, Dynlt1a, Dynlt1f, Mpc1, Map3k4, 4732491K20Rik, ENSMUSG00000089525, Acat2, Sod2, Wdr27, 1600012H06Rik,
Psmb1, Ppp2r1a, Gm49761, Zfp160, Zfp948, Zfp229, ENSMUSG00000085185, Ntn3, Syngr3, Tbl3, Meiob, Uqcc4, Cacna1h, Jmjd8, Rhbdl1, Rab40c, Gm16278, Luc7l, Bnip1, Zbtb9, Gm50253, Itpr3, Pacsin1, Tbc1d22b, Tmem217,
Tmem217b, Gm28052, Ccdc167, ENSMUSG00000117434, Mdga1, Glp1r, Slc37a1, ENSMUSG00000118295, Cyp4f41-ps, Zfp472, Zfp81, Marchf2, Daxx, BC051226, Rps18, Vps52, ENSMUSG00000092512, AA388235, H2-DMa, Tap1, Psmb9, Tap2, Gm20496, Agpat1, Ppt2,
Gm20460, Neu1, 1110038B12Rik, Gm25744, Hspa1l, Hspa1a, Csnk2b, Gpank1, Vars2, Flot1, Dhx16, Mrps18b, Ppp1r10, Mir1894, Gnl1, Prr3, H2-T22, Gm6034, H2-T10, ENSMUSG00000092277, H2-M3, Tnfrsf21, Rcan2, Hsp90ab1, Polr1c,
Yipf3, Tjap1, Mrpl2, Klc4, Pex39, Tbcc, AI661453, Cimip3, Tomm6os, Mocs1, Gm20540, ENSMUSG00000044645, Zfp959, Fem1a, Plin3, Micos13, Lonp1, Ndufa11, Alkbh7, Gtf2f1, ENSMUSG00000109739, Crb3, Efna5, ENSMUSG00000117335, Gm41609,
Gm9320, Spdyaos, Fam98a, Heatr5b, Gpatch11, Gemin6, Tmem178, Cox7a2l, Plekhh2, ENSMUSG00000117361, Gm20939, Map3k8, 4833419F23Rik, Gm50096, Mtpap, Jcad, Arhgap12, Rab18, Gprasp3, Rmc1, Trappc8, Mapre2, Rprd1a, Sap130, Bin1,
ENSMUSG00000097413, Wdr36, Srp19, Pkd2l2, Cdc23, Sil1, Gm50149, Prob1, Psd2, Nrg2, Slc35a4, Apbb3, Hars1, Hars2, Zmat2, Pcdhgc4, Spry4, ENSMUSG00000118257, Arhgap26, Gm15334, Lars1, Rbm27, Gm4013, Mcc, A930012L18Rik,
Kcnn2, ENSMUSG00000118074, Tnfaip8, Slc6a7, Cdx1, Piezo2, Sec11c, Pmaip1, Cxxc1, Mbd1, Acaa2, ENSMUSG00000088689, Gm23119, Ier3ip1, ENSMUSG00000117732, St8sia5, ENSMUSG00000073532, Pstpip2, Timm21, Fbxo15, Dok6, Gm50432, Kmt5b, Tcirg1, Ndufs8,
Cdk2ap2, Pitpnm1, Coro1b, Rps6kb2, ENSMUSG00000097233, Pcx, Cd248, LOC132660285, Rab1b, Klc2, ENSMUSG00000117710, Sf3b2, Gm50203, 4930481A15Rik, Ccdc85b, Mus81, Malat1, Gm37376, ENSMUSG00000043488, Neat1, ENSMUSG00000098543, ENSMUSG00000098974, ENSMUSG00000098986, Tm7sf2, Snx15,
Atg2a, ENSMUSG00000084825, Gpr137, Bad, Dnajc4, Otub1, Spindoc, ENSMUSG00000099923, Rtn3, Zbtb3, Ubxn1, Eml3, Rom1, Tut1, Ahnak, Dagla, Tmem216, Tmem109, Prune2, Gcnt1, Gda, Smarca2, Slc1a1, Cdc37l1, Mbl2,
Sgms1os1, Rnls, Ifit2, Kif20b, Rpp30, Ppp1r3c, Gm27042, Zdhhc16, Exosc1, Mms19, Ubtd1, Avpi1, Golga7b, R3hcc1l, Cwf19l1, Scd2, Ndufb8, Hif1an, Pax2, Kazald1, Npm3, Gm15491, Armh3, Elovl3, Slc68a1,
Actr1a, Taf5, Pdcd11, Atp5mk, ENSMUSG00000092966, Itprip, Xpnpep1, Add3, Eno4, Emx2os, Grk5, Csf2ra, Fam107b, Prpf18, Camk1d, Nudt5, Cdc123, Sec61a2, ENSMUSG00000085818, Prkcq, Pfkfb3, Gm37975, Gm37811, St8sia6, ENSMUSG00000086340,
Enkur, Thnsl1, Spopl, Psd4, Dph7, Ndor1, Tmem203, Grin1os, Phpt1, Gpsm1, Inpp5e, Snora17, Surf6, Cacfd1, Gtf3c5, Tsc1, Ddx31, Gtf3c4, Barhl1, Ttf1, Mir219a-2, Mir219b, Cercam, Gle1, Tbc1d13,
1700001O22Rik, BC005624, Usp20, Hmcn2, Gm13427, LOC139307843, ENSMUSG00000050592, Pomt1, ENSMUSG00000086216, Dnm1, Dpm2, Lrsam1, Rpl12, Slc2a8, Zbtb43, Psmd5, Morn5, Ndufa8, Gm27197, Mir181a-2, Mmadhc, Gm13483, Rbm43, ENSMUSG00000084938, 4930555B11Rik,
Psmd14, Dpp4, Cers6, Dcaf17, Mettl8, Ola1, Wipf1, Atf2, Gm28309, Hoxd9, Gm28793, Gm28230, Hoxd4, ENSMUSG00000082152, Clp1, Mir130a, ENSMUSG00000097187, Ube2l6, Timm10, ENSMUSG00000082908, Kbtbd4, Ndufs3, Pacsin3, Arhgap1, Harbi1,
Atg13, ENSMUSG00000087018, Large2, Pex16, Chst1, Tspan18, Ttc17, 2810002D19Rik, Gm10800, Traf6, Slc1a2, Apip, Pdhx, D430041D05Rik, Pax6, Mpped2, Emc7, Fmn1, Arhgap11a, Gjd2, Gjd2os, Fam98b, Rasgrp1, Eif2ak4, Knstrn,
Chst14, Ccdc32, Rpusd2, Vps18, Ino80, Gm28042, ENSMUSG00000087458, Jmjd7, Vps39, Tmem87a, Ganc, AV039307, Ttbk2, Ubr1, Gm22953, Usp8, Ap4e1, Itpripl1, Ciao1, Tmem127, Tmem87b, Chchd5, Ckap2l, Gm14023, Ubox5,
Fastkd5, Smox, Adra1d, Gm39938, Rassf2, Chgb, Mkks, Slx4ip, Gm56450, Tasp1, Polr3f, Dzank1, Sec23b, Crnkl1, Cfap61, Foxa2, Gzf1, Napb, Syndig1, ENSMUSG00000074737, Zfp1001, 3300002I08Rik, Apmap, Acss1, E130215H24Rik,
Vsx1, Nsfl1c, Tmem74b, Psmf1, Tbc1d20, Hck, Tm9sf4, Cdk5rap1, Necab3, Gss, ENSMUSG00000085010, Eif6, Gm16098, Cep250, Ergic3, 6430550D23Rik, Nfs1, Romo1, Tgif2, 5730471H19Rik, Ndrg3, Slc32a1, Gm14204, Gm14205, Dhx35,
Ift52, Ywhab, Stk4, Pigt, Snx21, Zswim1, Ctsa, Neurl2, Pltp, Cebpb, Nfatc2, Aurka, Cstf1, Tfap2c, Gm20490, Atp5f1e, Zfp972, ENSMUSG00000061897, Lama5, Rps21, Mir3091, Slco4a1, Col9a3, Ppdpf, Rtel1,
Zgpat, Arfrp1, Tpd52l2, Prpf6, Tcea2, Stmn2, Pag1, Lrrcc1, Bhlhe22, Hps3, Gyg1, Nceh1, Fndc3b, Mecom, Actrt3, Gm37592, Mccc1, Mccc1os, Bbs7, Adad1, Fgf2, Pcdh10, 2610316D01Rik, Pcdh18, Gm20402,
Lhfpl6, Gm42901, Nhlrc3, Proser1, Supt20, Smad9, Commd2, ENSMUSG00000106553, P2ry1, ENSMUSG00000102564, Arhgef26, Slc33a1, Gm26850, Gmps, Lekr1, Mlf1, Rarres1, Golim4, Gm37256, Ppid, Gria2, ENSMUSG00000056023, Fbxw7, Kirrel1, Mrpl24,
Nes, Cct3, Tsacc, ENSMUSG00000074479, Hcn3, Dpm3, Efna1, Efna3, Efna4, ENSMUSG00000097004, Zbtb7b, Gm15417, Hax1, Gm19710, Ltap1, Ubap2l, Gm53012, Rps27, Jtb, Crtc2, Snapin, Zfp687, Psmd4, Lysmd1, Scnm1,
Sema6c, Adamtsl4, Aph1a, Vps45, Gm20628, Nudt17, Wars2, Nras, Ppm1j, Kcnd3, Kcnd3os, Lrif1, Slc6a17, Strip1, ENSMUSG00000078604, Csf1, Gstm1, Cyb561d1, Psma5, ENSMUSG00000085102, Sars1, ENSMUSG00000088185, Ntng1, Prmt6, ENSMUSG00000105509,
Rtca, Sass6, Trmt13, Gm42928, Gm42929, F3, Gm43823, Dnttip2, Fnbp1l, Mettl14, Aimp1, Tbck, Cxxc4, Mir1895, ENSMUSG00000097911, Mir1956, Stpg2, Lmo4, Odf2l, Znhit6, Dnai3, Ctbs, Gipc2, ENSMUSG00000097293, Pigk,
Acadm, Lrrc40, Gm43362, Lrrc7, Depdc1a, ENSMUSG00000085558, Ndufaf6, Virma, Tmem67, Pip4p2, Necab1, Ggh, Coq3, Pou3f2, Klhl32, Ufl1, Rragd, Rngtt, Gm11934, Mob3b, Lingo2, Aco1, Topors, Gm25637, Aqp3,
Galt, Dnajb5, Tpm2, Spag8, Fam221b, Tmem8b, Gne, Melk, Tomm5, Foxe1, Anp32b, Trim14, Gm16731, Sec61b, Nr4a3, Zfp189, Mrpl50, Pgap4, Abca1, Fktn, Zkscan16, Susd1, Pole3, 4933430I17Rik, Atp6v1g1,
Rasef, ENSMUSG00000085034, Dmac1, Snapc3, Focad, Klhl9, Gm26566, L1td1, Pde4b, Dnai4, Oma1, Plpp3, Pcsk9, Ttc4, Cyb5rl, Mrpl37, Yipf1, Dmrtb1, Czib, Cpt2, Zyg11b, Shisal2a, Txndc12, Osbpl9, Spata6,
Tal1, Atpaf1, Mknk1, Dmbx1, Faah, ENSMUSG00000028698, Tesk2, Hpdl, Ptch2, ENSMUSG00000094405, Dmap1, Ipo13, P3h1, AU022252, Ppih, Cited4, Zfp69, Ppie, Bmp8a, ENSMUSG00000087307, Akirin1, Gnl2, Dnali1, Zc3h12a, Oscp1,
Lsm10, Gm25323, Ago3, Ago4, 5730409E04Rik, Smim12, Tmem54, Hpca, Yars1, S100pbp, Sync, Hdac1, Iqcc, Kpna6, Serinc2, Zcchc17, Snrnp40, Mecr, Snora73b, Atp5if1, Gm12999, Eya3, Fgr, Tmem222, Tent5b,
Dhdds, Zfp593, Slc30a2, Paqr7, Ifnlr1, Lypla2, Tcea3, Ece1, Eif4g3, ENSMUSG00000078519, Sh2d5, Pax7, Cplane2, Tmem82, Pramel12, Dhrs3, Vps13d, ENSMUSG00000073716, Gm21411, Gm13142, ENSMUSG00000082779, Gm13135, ENSMUSG00000082248, Mfn2, Agtrap,
Disp3, Casz1, Pex14, Cenps, Eno1, Phf13, Tas1r1, Hes3, Wrap73, Hes5, Gm20421, Pex10, Slc35e2, Ccnl2, Aurkaip1, Plekhn1, Cdk6, Dmtf1, Armc10, Fbxl13, Orc5, 6030443J06Rik, ENSMUSG00000096832, Rint1, Tomm7,
Klhl7, Cdk5, Tmub1, ENSMUSG00000105858, 2900005J15Rik, Actr3b, Hadha, Hadhb, Cenpa, Dpysl5, Agbl5, Eif2b4, Snx17, Zfp513, Krtcap3, Slc4a1ap, Supt7l, Gm10463, ENSMUSG00000081618, Maea, Sh3bp2, E130018O15Rik, Hmx1, ENSMUSG00000103608, Ablim2,
Tbc1d14, Man2b2, Evc, Msx1, Gm7854, Kcnip4, Anapc4, Pcdh7, Pgcka1, Ugdh, Commd8, Atp10d, Nfxl1, Ociad1, Snora26, Dancr, Gm43416, Gsx2, Adgrl3, Adamts3, Cdkl2, Sowahb, ENSMUSG00000107092, Mrpl1, Sec31a,
ENSMUSG00000087786, Arhgap24, Mir5619, Tgfbr3, Rpl5, Dr1, Dgkq, Idua, Crlf2, A430073D23Rik, Golga3, ENSMUSG00000086247, Sgsm1, Alkbh2, Foxn4, Kctd10, Ube3b, Unc119b, Coq5, Srrm4, Rbm19, Drc10, Tpcn1, Ddx54, Rita1,
Rpl6, Gm26205, Aldh2, Gm42879, Fam216a, Gpn3, Arpc3, Anapc7, Gm38102, AI480526, 4932422M17Rik, Vps33a, Ogfod2, ENSMUSG00000085433, Ddx55, Scarb1, Ubc, Gm10382, Glt1d1, Psph, Cct6a, Sumf2, Galnt17, Mir7228, Rfc2,
Cldn4, Gm43372, Mlxipl, Rhbdd2, Hspb1, Lrwd1, Alkbh4, Orai2, Prkrip1, Plod3, Znhit1, Ap1s1, Ache, Gm42456, Ufsp1, Mir8116, Gm43012, Pop7, 9130604C24Rik, Actl6b, Pcolce, ENSMUSG00000029720, Fbxo24, Lrch4, Agfg2,
Nyap1, Spacdr, Uncx, Mafk, Chst12, Lfng, Gm43703, Fbxl18, Eif2ak1, Aimp2, ENSMUSG00000079109, Ccz1, ENSMUSG00000093856, Trrap, Zkscan5, Rnf6, Rasl11a, Flt3, Gm26597, ENSMUSG00000057157, ENSMUSG00000107037, Pomp, 2210417A02Rik, 4930505K14Rik, Gm43332,
N4bp2l2, Peg10, Sdhaf3, Gm26774, Tmem106b, Foxp2, Tes, Gm15473, Cav2, Tspan12, Gm30270, Ndufa5, Asb15, Tmem229a, Rbm28, Tnpo3, Mest, Mkln1, Mkln1os, Slc35b4, Cnot4, Mtpn, Creb3l2, Fmc1, Klrg2,
Adck2, Ndufb2, Gm16272, Zyx, Gm44284, Gm6352, Rny1, Zfp775, Malsu1, Ccdc126, Stk31, Mir148a, Skap2, Gm44077, Hoxa1, Hotairm1, ENSMUSG00000098537, Hoxa11, ENSMUSG00000086427, ENSMUSG00000098717, Hibadh, Gm24355, Tril, Gm16499, Chn2,
Ggct, Mindy4, Adcyap1r1, Snca, ENSMUSG00000108242, Atoh1, ENSMUSG00000107799, Thnsl2, Polr1a, Ptcd3, Rnf181, Tgoln1, Dnah6, Ctnna2, Eva1a, Loxl3, Dok1, Pcgf1, Mrpl53, ENSMUSG00000087578, Bola3, Vax2, Vax2os, ENSMUSG00000098848, Emx1,
Smyd5, Nat8f4, Tprkb, Nat8f1, Dusp11, 4930553P18Rik, Tia1, Mxd1, Nfu1, Aplf, E230015B07Rik, Rpn1, Ruvbl1, Hdac11, ENSMUSG00000097693, 1810044D09Rik, Ccdc174, Gm44712, Mrps25, Rbsn, Trh, Adamts9, Slc25a26, Mitf, Crbn,
Lrrn1, ENSMUSG00000098674, Bhlhe40, Thumpd3, Gm43868, Mtmr14, Brpf1, Gm43935, Camk1, Tada3, Arpc4, Ttll3, Creld1, Atg7, Cand2, Efcab12, Zfp248, Zfp9, Ankrd26, Rad52, ENSMUSG00000097831, Cecr2, Bid, Iqsec3, M6pr,
Phb2, Emg1, Cdca3, Usp5, Ing4, Gm44597, Tnfrsf1a, Tead4, Foxm1, Rhno1, Itfg2, Clec2d, Magohb, Gm44958, Mansc1, Crebl2, Fam234b, Bcat1, Etfrf1, Dnai7, Klhl42, Pthlh, Ccdc91, ENSMUSG00000072660, Ipo8,
2610017A05Rik, ENSMUSG00000081126, Myadm, ENSMUSG00000085039, Leng1, Gm15929, Rps9, Leng9, Rdh13, Hspbp1, Kmt5c, Cox6b2, Shisa7, Isoc2b, Isoc2a, Zfp865, Rasl2-9, Zik1, Zfp110, Zscan22, Zfp446, Chmp2a, Selenow, Nop53, ENSMUSG00000093249,
Napa, Kptn, Npas1, Dact3, 9330104G04Rik, Gng8, ENSMUSG00000108671, Ppp5c, Ccdc61, Ppm1n, ENSMUSG00000097266, Gm44698, Polr1g, Klc3, Trappc6a, Bloc1s3, Ppp1r37, Zfp296, Apoe, Bcam, Gm26600, Zfp114, Zfp111, Erfl, Gm44970,
ENSMUSG00000108523, Pafah1b3, Tmem145, Lipe, ENSMUSG00000108503, Dmac2, B9d2, Cyp2b10, Snrpa, Actmap, Itpkc, ENSMUSG00000084974, Blvrb, Ttc9b, Zfp974, Plekhg2, Zfp36, Gm44710, Gmfg, Gm44702, Map4k1, Eif3k, Ggn, Psmd8, Yif1b,
Zfp383, Zfp74, ENSMUSG00000063623, Zfp82, Gm26920, Zfp566, Zfp146, Gm5113, Alkbh6, Nfkbid, Hspb6, Proser3, Mir9769, Lin37, Psenen, U2af1l4, Gm49396, Haus5, Gm21982, Tmem147, Tmem147os, 1600014C10Rik, Plekhf1, Pop4, Gm28453,
Gm33989, ENSMUSG00000074903, Vstm2b, 2610021A01Rik, Zfp788, Nr1h2, Vrk3, Zfp473, Pnkp, ENSMUSG00000109111, Rras, Prr12, Kash5, Slc6a16, Slc6a21, Ftl1, ENSMUSG00000076036, ENSMUSG00000110350, Bax, Gm45564, Bcat2, ENSMUSG00000110357, Dbp, ENSMUSG00000003271, Lmtk3,
Tmem143, Syngr4, Kcnj11, Abcc8, ENSMUSG00000109962, Sergef, Spty2d1, Gm32031, Nell1, Tubgcp5, Gabrg3, Gm9962, Gm27252, Tjp1, Adamts17, Lrrc28, Igf1r, Mctp2, Gm44686, AU020206, ENSMUSG00000052629, ENSMUSG00000059146, Det1, ENSMUSG00000108791, Aen,
Fanci, Mir9-3, Kif7, Cib1, Gdpgp1, Sec11a, Ctsc, Tmem126a, Gm44907, Ccdc90b, Ankrd42, Gm37008, Rab30, ENSMUSG00000074024, Kctd21, Rsf1, Aamdc, Clns1a, Rsf1os2, Map6, Tpbgl, Fam168a, Atg16l2, ENSMUSG00000110195, Lamtor1,
Tomt, Xntrpc, Rnf121, Xndc1, Trim68, Cavin3, Gm45667, Hpx, Ric3, Tmem41b, Swap70, Parva, Rassf10, Cyp2r1, Nucb2, Rps15a, Thumpd1, Gm9165, Eef2k, Kdm8, Gm45141, Eif3c, Gm25579, Bola2, Slx1b,
Ppp4c, Kif22, Zfp771, Zfp764, Zfp689, B130055M24Rik, Orai3, Stx4a, Gm21974, Vkorc1, Gm44647, Bub3, Abraxas2, Dhx32, Fank1, Adam12, Kndc1, Utf1, Fuom, Bet1l, Ric8a, Gm45785, Pgghg, Ifitm2, Gm45717,
Rnh1, Sct, Gatd1, Rplp2, Pnpla2, Mrpl23, Kcnq1, Gm44732, Nadsyn1, Dhcr7, Cttn, Gm14376, Fgf4, LTO1, Bc1, Insr, Arhgef18, Evi5l, ENSMUSG00000040467, Tnfsf13b, 9530052E02Rik, Sox1, Gas6, Fbxo25, Xkr5,
Atp7b, Alg11, Polb, Gins4, Gm24335, Pomk, Fnta, Zfp703, Plpbp, ENSMUSG00000091154, Adrb3, Pofut3, Nrg1, Ppp1r3b, Mtus1, Pcm1, Frg1, Zfp42, Fat1, ENSMUSG00000110409, Cyp4v3, Lrp2bp, Ankrd37, Irf2, Aga,
Fbxo8, Cep44, Hdnr, Cbr4, Tma16, Sh2d4a, Gm10033, Gmip, Lpar2, Pbx4, Nr2c2ap, Armc6, Sugp2, Upf1, Klhl26, Pgpep1, Gm3336, Pik3r2, ENSMUSG00000100691, Use1, Ocel1, Babam1, Gtpbp3, Ccdc194, Tmem221,
Jak3, Prmt9, Inpp4b, Adgre5, D8Ertd738e, Calr, ENSMUSG00000087685, Gcdh, Klf1, ENSMUSG00000003812, Wdr83, Wdr83os, Man2b1, N4bp1, ENSMUSG00000098434, Cnep1r1, Sall1, Rbl2, Aktip, Rpgrip1l, Fto, Irx3, ENSMUSG00000046413, Bbs2, Nlrc5,
ENSMUSG00000097194, Psme3ip1, Rspry1, Pllp, Gm31036, Csnk2a2, Tk2, Cklf, Cmtm3, Terb1, Pdp2, Ciao2b, Tradd, Fbxl8, Elmo3, Tmem208, Fbxl9, Zdhhc1, Agrp, Cenpt, Thap11, Nrn1l, Smpd3, Cdh3, Cyb5b,
Nqo1, Nob1, Ap1g1, Calb2, Fcsk, Tmem231, Gabarapl2, Kars1, Terf2ip, Atmin, Irf8, Mthfsd, ENSMUSG00000097812, Gm37497, Aprt, Cdk10, Dbndd1, Rab4a, Disc1, Kcnk1, Coa6, Rbm34, Gm10720, Gm10717, Gm10715,
ENSMUSG00000110644, Fut4, Med17, Deup1, Zfp560, ENSMUSG00000110910, Zfp846, Shfl, Icam4, Fdx2, Gm49373, Pde4a, Atg4d, Kri1, Spc24, Rab3d, Swsap1, Prkcsh, Odad3, Elavl3, Pigyl, Zfp872, Jam3, Opcml, St14,
Fli1, Dcps, Rpusd4, Sir2l1, Fez1, Jhy, Pou2f3, Nlrx1, Dpagt1, Rps25, Trappc4, Tmem25, Gm48702, Fxyd6, A830035O19Rik, Bud13, Zbtb16, Pts, Gm47077, Sdhd, Timm8b, Dlat, Dixdc1, Fdxacb1, Cfap68,
Alg9, Npat, Atm, Rab39a, Idh3a, Skic8, Ireb2, Gm47175, Sin3a, Scamp2, Edc3, Arid3b, Ubl7, Pml, Parp6, Lrrc49, Anp32a, Smad6, Dis3l, Rab11a, Dennd4a, Parp16, Clpx, Mtfmt, Plekho2,
Oaz2, Trip4, Snx22, ENSMUSG00000059237, Gm47110, Myo1e, Gm16551, Gm20649, Hmgcll1, Gm26903, Sack1b, Cdc50a, 4930429F24Rik, Lca5, Ttk, Bckdhb, Gm36278, Rwdd2a, Pgm3, Cyb5r4, Cep162, Adamts7, Gm37477, Plscr1, Gm37805,
Pls1, Spsb4, Slc25a36, Nmnat3, Prr23a1, Pccb, Uba5, Acad11, Hemk1, Rassf1, Hyal2, Gm9917, Camkv, Gm37974, Gm37230, Lamb2, Qars1, Celsr3, Gm37714, Slc26a6, Ccdc51, Tma7, Dhx30, Mlh1, Epm2aip1,
Stac, Fbxl2, Susd5, Cmtm6, Cmtm8, Tgfbr2, Gm33460, Plcd1, Xylb, Slc25a38, Zfp445, 2010315B03Rik, Shroom4, Pqbp1, Timm17b, Gm14820, B630019K06Rik, Bcor, 1810030O07Rik, 5730405O15Rik, Usp9x, Fundc1, Slc9a7, Usp11, Elk1,
Zfp182, Il13ra1, Pgrmc1, Rpl39, Zbtb33, Cul4b, Thoc2, Apln, Bcorl1, Aifm1, Slc25a14, Gpc3, ENSMUSG00000086173, Smim10l2a, Gm2155, Zic3, Mamld1, Zfp185, Haus7, Atp2b3, Idh3g, Ssr4, Flna, Dnase1l1, Fam50a,
Plxna3, Slc10a3, ENSMUSG00000083736, F8, Fundc2, Tmem47, Dmd, Nr0b1, Eif2s3x, Spin4, Eda2r, Pdzd11, Kif4, Snx12, Nhsl2, Pin4, ENSMUSG00000084142, Cited1, Gm14858, Phka1, Gm6206, Tsix, ENSMUSG00000099126, Nexmif, Abcb7,
Magt1, Apool, Diaph2, Trmt2b, Rpl36a, Zmat1, Bhlhb9, Tceal9, Rnf128, Tmem164, Amot, Pfkfb1, Phf8, Kantr, Shroom2, Klf8, ENSMUSG00000081222, Cnksr2, Eif1ax, Map3k15, Adgrg2, Rai2, Reps2, Gm15201, Pir,
Piga, Gemin8, Ofd1, Trappc2, Tceanc, Tmsb4x
